Organism: Candidozyma auris
Source: Gene Ontology annotations
Aspect: biological process
Evidence codes: IEA electronic annotation

Genes annotated directly: acts upstream of or within, IEA (13):
B9J08_000076, B9J08_002203, B9J08_002676, B9J08_003854, B9J08_004138, B9J08_004241, B9J08_005002, B9J08_005030, CJI97_000589, CJI97_001579, CJI97_002729, CJI97_004201, CJI97_004306

Further genes annotated to more specific terms (28):
B9J08_000067, B9J08_000184, B9J08_000561, CJI97_003374, B9J08_000492, B9J08_003471, CJI97_003552, B9J08_003299, B9J08_003478, B9J08_000810, B9J08_000822, B9J08_001137, B9J08_000803, B9J08_001340, B9J08_001082, B9J08_005213, B9J08_001432, B9J08_000354, B9J08_002608, B9J08_002308, B9J08_001311, B9J08_001868, B9J08_000587, B9J08_002611, B9J08_004935,
B9J08_004902, B9J08_004339, B9J08_001823

GO term: actin cytoskeleton organization
A process that is carried out at the cellular level which results in the assembly, arrangement of constituent parts, or disassembly of cytoskeletal structures comprising actin filaments and their associated proteins.
Identifier: GO:0030036
Synonyms: actin cytoskeleton organisation
Parent terms: is a cytoskeleton organization; is a actin filament-based process
Child terms with annotated genes: actin filament organization (17); cortical actin cytoskeleton organization (16); establishment or maintenance of actin cytoskeleton polarity (2); actomyosin structure organization (12); mating projection actin fusion focus assembly (4)
